Organism: Xenopus tropicalis
Source: Alliance of Genome Resources disease annotations
Evidence codes: IEA electronic annotation

Associated genes (1):
- zmynd15 (zinc finger, MYND-type containing 15): implicated via orthology, IEA based on ZMYND15 (Hsa)

Disease: spermatogenic failure 14
A spermatogenic failure that is characterized by male infertility due to azoospermia with sperm maturation arrest in the spermatid stage that has material basis in mutation in the ZMYND15 gene on chromosome 17p13.
Identifier: DOID:0070179
Synonyms: SPGF14
Parent terms: is a autosomal recessive disease; is a spermatogenic failure; is a azoospermia
